Module: mitotic cell cycle - DNA replication (M4.4)
Species: Homo sapiens
Database: Blood transcription modules (Li and others, 2014)

Genes (30):
- MCM5 (minichromosome maintenance complex component 5)
- CDT1 (chromatin licensing and DNA replication factor 1)
- ORC6 (origin recognition complex subunit 6)
- MCM6 (minichromosome maintenance complex component 6)
- STIL (STIL centriolar assembly protein)
- KIF15 (kinesin family member 15)
- POLA1 (DNA polymerase alpha 1, catalytic subunit)
- MCM7 (minichromosome maintenance complex component 7)
- CDC45 (cell division cycle 45)
- TPX2 (TPX2 microtubule nucleation factor)
- POLA2 (DNA polymerase alpha 2, accessory subunit)
- CDC6 (cell division cycle 6)
- MCM10 (minichromosome maintenance 10 replication initiation factor)
- OIP5 (Opa interacting protein 5)
- MCM8 (minichromosome maintenance 8 homologous recombination repair factor)
- PLK4 (polo like kinase 4)
- PCNA (proliferating cell nuclear antigen)
- RPA2 (replication protein A2)
- FIRRM (FIGNL1 interacting regulator of recombination and mitosis)
- MCM4 (minichromosome maintenance complex component 4)
- MCM2 (minichromosome maintenance complex component 2)
- EXO1 (exonuclease 1)
- CDK2 (cyclin dependent kinase 2)
- PRIM2 (DNA primase subunit 2)
- MND1 (meiotic nuclear divisions 1)
- CDC7 (cell division cycle 7)
- POLE2 (DNA polymerase epsilon 2, accessory subunit)
- PARPBP (PARP1 binding protein)
- PRIM1 (DNA primase subunit 1)
- MCM3 (minichromosome maintenance complex component 3)
